GO term: myeloid cell activation involved in immune response
Species: Danio rerio
Database: Gene Ontology annotations
Description: A change in the morphology or behavior of a myeloid cell resulting from exposure to an activating factor such as a cellular or soluble ligand, leading to the initiation or perpetuation of an immune response.
Identifier: GO:0002275
Parent terms: is a myeloid leukocyte activation; is a leukocyte activation involved in immune response
Child terms with annotated genes: mast cell activation involved in immune response (1); macrophage activation involved in immune response (5); neutrophil activation involved in immune response (3)
Aspect: biological process
Evidence codes: IGI genetic interaction

Genes annotated directly (2):
- ptena (phosphatase and tensin homolog A): acts upstream of or within, IGI with ZFIN:ZDB-GENO-080916-2 PMID:24598081
- ptenb (phosphatase and tensin homolog B): acts upstream of or within, IGI with ZFIN:ZDB-GENO-080916-2 PMID:24598081

Further genes annotated to more specific terms (8):
- clnk (cytokine-dependent hematopoietic cell linker)
- cxcr3.2 (C-X-C motif chemokine receptor 3, tandem duplicate 2)
- fpr1 (formyl peptide receptor 1)
- myd88 (MYD88 innate immune signal transduction adaptor)
- sbno2a (strawberry notch homolog 2a)
- sbno2b (strawberry notch homolog 2b)
- spi1b (Spi-1 proto-oncogene b)
- syk (spleen tyrosine kinase)
